GAF domain binding
Canis lupus familiaris, Gene Ontology annotations

Binding to a GAF protein domain.

Identifier: GO:0036004
Parent terms: is a protein domain specific binding
Aspect: molecular function
Evidence codes: IEA electronic annotation

Genes annotated directly (1):
- AIP (aryl hydrocarbon receptor interacting protein): enables, IEA
